Organism: Homo sapiens
Source: ChEA3 tissue library, other lower GI
Content: genes co-expressed with the factor in samples of this tissue

Co-expressed genes (300):
CIZ1, TMEM94, BCAR1, CRAT, IP6K1, SREBF1, TRAF7, ORMDL3, DGCR2, GIT1, ZER1, PPP2R5D, SCAP, GSK3A, SDF4, RAVER1, PYGO2, CLPTM1, STRN4, SRC, RPS6KA4, MED15, HPS1, DVL1, SF1,
AP2M1, CAMKK2, MAPK3, IRAK1, CTDSP1, RXRA, CCDC9, ABCD1, NHLRC1, DCTN1, CARM1, PSKH1, VPS26B, C11orf24, ZDHHC8, PDXP, BRSK1, PPP1R12C, MLF2, SLC9A1, TBC1D13, IQSEC2, STARD3, CNOT12, PDK2,
TSC22D4, SUPT6H, SNX8, EGLN2, AGPAT1, APH1A, TMEM214, EEIG1, TOM1L2, RCN3, TSPAN17, RXRB, NBL1, FZR1, CRTC2, CLIP2, ATF4, LGALS3BP, RAB5C, MICAL1, EIF4H, WASH4P, SBF1, CTBP1, PBXIP1,
GRINA, MINK1, UBQLN4, SIDT2, IDUA, RP11-274B21.4, CTU1, CALM3, TPRG1L, FBLIM1, BAG6, ZNF335, PCNX3, CPSF1, GPR153, ARPC1A, PDLIM1, TRAPPC14, HECTD3, RNF44, POM121, PARP10, UBAP1, TYK2, LAMB2,
ABCA2, NCLN, UBE2I, PXN, RAB7A, CEP170B, KHSRP, TMEM250, ARAF, SH3BP5L, TRIM26, CHMP1A, MAN2B1, STK11, ZNF358, QARS, MRTFA, PRRC2A, SETD1B, FBRS, SH3GL1, RNF220, SMARCD2, GUCD1, DVL2,
CTSD, DOCK6, LASP1, USP5, PIP5K1C, RNF40, CIC, NUCB1, ACADS, PLEC, BATF2, GRAMD4, PARP3, CDC42EP4, MUS81, CC2D1A, DGKZ, THRA, PIK3R2, USP19, PFN1, EFNB1, ADAMTSL5, TEAD3, VPS39,
TRIM21, MOGS, PRR12, NECTIN2, CSNK1G2, LRRC14, MAST2, HIRA, ELANE, GATAD2A, DAZAP2, PI4K2A, NR1D1, OSBPL7, HDGF, HACL2, TAOK2, MGAT4B, ULK1, MYPOP, KCTD5, RUSF1, NECAB3, ACTR1B, OGFR,
ELK1, BCL9L, MLLT1, TOMM40L, LTBP4, ARF1, CLCN7, ACAP3, TSNARE1, GGA3, POLDIP3, QRICH1, TMEM54, PRKCD, BIN1, SETD1A, ZNF865, TEF, TPGS1, TFE3, PTBP1, SCAMP5, REEP6, SLC25A23, ATN1,
NOP53, NCOR2, TICAM1, NSMF, PHF1, FCGRT, PLXNB2, INTS1, KLHDC3, ABHD4, H1-0, AXIN1, PLD2, MYBBP1A, EPHB4, TMPRSS6, ADAMTS7, RAB35, AAMP, RNPEP, ACSF2, TMEM259, USP21, STK11IP, TPCN1,
NAGS, RARA, WIZ, HCFC1, CCAR2, DOK4, BCL7B, ITPKA, DAPK3, STAT6, AEBP1, DOT1L, BAP1, MBOAT7, TOR4A, NAGA, HPCAL1, TRIM8, ZFAND3, PRAG1, TPRN, DAP, LAMP1, MEPCE, VSIG10L,
ATG2A, LTBP3, MYO18A, U2AF2, SESN2, NCSTN, RHOT2, ZYX, ABTB2, UAP1L1, CDIPT, LSS, ZBTB22, GIPC3, INPP5E, POLR2A, UBALD1, COL6A1, DAB2IP, MEF2D, CCDC71, GAK, GET4, MED24, EEF2,
PTPN23, TGM1, TPSG1, STK25, GAA, MGRN1, AMDHD2, DHX38, EDC3, MTCH1, PRKCZ, RUSC2, PSMD3, RP11-514P8.6, UBA1, BAX, CCDC120, TNPO2, CH507-236L23.2, CH507-338C24.2, MRPL10, SZRD1, SUPT5H, ALKBH5, OTUD5

Transcription factor: ZNF784 (zinc finger protein 784)
